Organism: Homo sapiens
Source: Probes & Drugs

Targets (7):
- MAPT (microtubule associated protein tau): biochemical pActivity 4.7
- FTL (ferritin light chain): biochemical pActivity 4.95
- CYP3A4 (cytochrome P450 family 3 subfamily A member 4): biochemical pActivity 4.4
- AHR (aryl hydrocarbon receptor): biochemical pActivity 5.58
- GPR84 (G protein-coupled receptor 84): agonist; biochemical pActivity 5.37; cellular pActivity 5.85
- KMT2A (lysine methyltransferase 2A): biochemical pActivity 4.6
- MEN1 (menin 1): biochemical pActivity 4.6

Compound: ARUNDINE
